# Cervical radiculitis

Organism: Homo sapiens
Source: Enrichr library PheWeb 2019
Set type: genes mapped to variants associated with a trait
Resource: http://pheweb.sph.umich.edu/

Genes (16):
- CTSB (cathepsin B)
- CYB5B (cytochrome b5 type B)
- FAM181B (family with sequence similarity 181 member B)
- FARP1 (FERM, ARH/RhoGEF and pleckstrin domain protein 1)
- GNPDA2 (glucosamine-6-phosphate deaminase 2)
- GREB1 (growth regulating estrogen receptor binding 1)
- LIG4 (DNA ligase 4)
- MED13 (mediator complex subunit 13)
- NEUROD4 (neuronal differentiation 4)
- NFIA (nuclear factor I A)
- PRR5 (proline rich 5)
- RP11-58C22.1
- SFMBT2 (Scm like with four mbt domains 2)
- SIRT5 (sirtuin 5)
- UTRN (utrophin)
- ZNF385D (zinc finger protein 385D)
